Organism: Mus musculus
Source: Alliance of Genome Resources disease annotations
Evidence codes: IEA electronic annotation

Associated genes (25):
- App (amyloid beta precursor protein): marker via orthology, IEA based on App (Rno)
- Il6 (interleukin 6): marker via orthology, IEA based on Il6 (Rno)
- Mb (myoglobin): marker via orthology, IEA based on Mb (Rno)
- Ireb2 (iron responsive element binding protein 2): marker via orthology, IEA based on Ireb2 (Rno)
- Itga2 (integrin alpha 2): implicated via orthology, IEA based on ITGA2 (Hsa)
- Hamp (hepcidin antimicrobial peptide): marker via orthology, IEA based on Hamp (Rno)
- C1qa (complement component 1, q subcomponent, alpha polypeptide): marker via orthology, IEA based on C1qa (Rno)
- Pon1 (paraoxonase 1): marker via orthology, IEA based on PON1 (Hsa)
- Atp7a (ATPase, copper transporting, alpha polypeptide): marker via orthology, IEA based on Atp7a (Rno)
- Hfe (homeostatic iron regulator): implicated via orthology, IEA based on HFE (Hsa)
- Kat5 (K(lysine) acetyltransferase 5): marker via orthology, IEA based on Kat5 (Rno)
- Hamp2 (hepcidin antimicrobial peptide 2): marker via orthology, IEA based on Hamp (Rno)
- Fn1 (fibronectin 1): marker via orthology, IEA based on Fn1 (Rno)
- Slc11a2 (solute carrier family 11 (proton-coupled divalent metal ion transporters), member 2): marker via orthology, IEA based on Slc11a2 (Rno) | implicated via orthology, IEA based on smf-3 (Cel)
- Gsr (glutathione reductase): marker via orthology, IEA based on GSR (Hsa)
- Tnf (tumor necrosis factor): implicated via orthology, IEA based on TNF (Hsa)
- Slc40a1 (solute carrier family 40 (iron-regulated transporter), member 1): implicated via orthology, IEA based on slc40a1 (Dre)
- Gpx1 (glutathione peroxidase 1): marker via orthology, IEA based on Gpx1 (Rno) | implicated via orthology, IEA based on GPX1 (Hsa)
- Cst3 (cystatin C): marker via orthology, IEA based on Cst3 (Rno)
- Crp (C-reactive protein, pentraxin-related): marker via orthology, IEA based on Crp (Rno)
- Slc11a1 (solute carrier family 11 (proton-coupled divalent metal ion transporters), member 1): implicated via orthology, IEA based on smf-3 (Cel)
- Tfrc (transferrin receptor): marker via orthology, IEA based on TFRC (Hsa)
- Hp (haptoglobin): marker via orthology, IEA based on HP (Hsa)
- Trf (transferrin): implicated via orthology, IEA based on TF (Hsa)
- Slc4a1 (solute carrier family 4 (anion exchanger), member 1): marker via orthology, IEA based on Slc4a1 (Rno)

Disease: iron deficiency anemia
A microcytic anemia that is characterized by pallor, fatigue, lightheadedness, and weakness and has material basis in low total body iron causing impaired synthesis of red blood cells.
Identifier: DOID:11758
Synonyms: iron deficiency anemias
Parent terms: is a hypochromic microcytic anemia; is a iron metabolism disease; is a nutritional deficiency disease
